Relations of Homo sapiens RPS2 in curated interaction databases, through Pathway Commons (part 1 of 2)

RPS2 interacts with AAR2 (BioGRID) [PMID 28515276]; AATF (IntAct/BioGRID) [PMID 26186194, 28514442, 31363146, 33961781]; ABT1 (BioGRID) [PMID 33961781]; ACE2 (BioGRID) [PMID 36057605]; ACLY (BioGRID) [PMID 35831314]; ACO2 (BioGRID) [PMID 27684187]; ACTC1 (BioGRID) [PMID 30890647]; AGO1 (IntAct) [PMID 17932509]; AGO2 (IntAct) [PMID 17932509]; AGR2 (BioGRID) [PMID 30575818]; AHSA1 (BioGRID) [PMID 26693507]; AIMP2 (BioGRID) [PMID 35546148]; ANGEL2 (IntAct/BioGRID) [PMID 26186194, 28514442, 33961781]; ANKRD55 (BioGRID) [PMID 31620119]; ANLN (BioGRID) [PMID 31586073]; ANP32E (BioGRID) [PMID 22939629]; ANXA2 (BioGRID) [PMID 21963895]; ANXA7 (IntAct/BioGRID) [PMID 21900206]; API5 (BioGRID) [PMID 27684187]; APOBEC3B (BioGRID) [PMID 33961781]; ARIH2 (BioGRID) [PMID 31253590]; ARRB1 (IntAct/BioGRID) [PMID 17620599]; ASCC3 (BioGRID) [PMID 26186194, 33961781]; ATG13 (BioGRID) [PMID 35271311]; ATP5F1B (BioGRID) [PMID 22939629].
RPS2 interacts with ATP5PB (BioGRID) [PMID 22939629]; ATP6V0A2 (BioGRID) [PMID 22939629]; ATP6V0D1 (BioGRID) [PMID 26344197]; ATXN3 (BioGRID) [PMID 30455355]; AURKB (BioGRID) [PMID 31586073]; BAG1 (BioGRID) [PMID 34428256]; BAG3 (BioGRID) [PMID 23824909]; BAG5 (BioGRID) [PMID 32850835]; BAP1 (BioGRID) [PMID 35446349]; BEND3 (BioGRID) [PMID 33961781]; BIRC3 (BioGRID) [PMID 30948266]; BMI1 (IntAct) [PMID 34316702]; BMS1 (BioGRID) [PMID 33961781]; BRCA1 (BioGRID) [PMID 26831064]; BRD4 (BioGRID) [PMID 30554943, 31239290]; BRD7 (BioGRID) [PMID 30940648]; BTF3 (BioGRID) [PMID 33644029]; BTRC (BioGRID) [PMID 36199071]; BYSL (BioGRID) [PMID 35271311]; C1QBP (IntAct/BioGRID) [PMID 26186194, 28514442, 32877691, 33961781]; C1orf35 (BioGRID) [PMID 33961781]; CALCOCO2 (BioGRID) [PMID 33545068]; CAND1 (IntAct/BioGRID) [PMID 21145461]; CAPRIN1 (BioGRID) [PMID 35271311]; CAPZB (BioGRID) [PMID 35271311].
RPS2 interacts with CBX6 (BioGRID) [PMID 33961781]; CCDC137 (BioGRID) [PMID 33961781]; CCDC8 (BioGRID) [PMID 24711643]; CCNF (BioGRID) [PMID 33729478]; CCP110 (IntAct) [PMID 35709258]; CD81 (BioGRID) [PMID 23463506]; CDC37 (IntAct/BioGRID) [PMID 24189400]; CDH1 (BioGRID) [PMID 25468996]; CDK2 (BioGRID) [PMID 21319273]; CDK7 (BioGRID) [PMID 36042349]; CDK9 (BioGRID) [PMID 26209609]; CDKN1A (IntAct/BioGRID) [PMID 21900206]; CEBPZ (BioGRID) [PMID 33961781]; CEP192 (IntAct) [PMID 35709258]; CEP250 (BioGRID) [PMID 23443559]; CEP63 (IntAct) [PMID 35709258]; CFTR (IntAct) [PMID 29924966, 36012204]; CHD3 (BioGRID) [PMID 28977666]; CHD4 (BioGRID) [PMID 28977666]; CHERP (IntAct/BioGRID) [PMID 26186194, 28514442, 33961781]; CHMP4B (BioGRID) [PMID 31586073]; CIC (BioGRID) [PMID 29844126]; CIT (BioGRID) [PMID 31586073]; CLNS1A (IntAct/BioGRID) [PMID 26186194, 28514442, 33961781]; CMTR1 (BioGRID) [PMID 30320910].
RPS2 interacts with COIL (BioGRID) [PMID 33961781]; COPRS (IntAct/BioGRID) [PMID 26186194, 28514442, 33961781]; COPS5 (IntAct/BioGRID) [PMID 21145461]; COPS6 (IntAct/BioGRID) [PMID 21145461]; CRY1 (IntAct) [PMID 23133559]; CRY2 (BioGRID) [PMID 25756610]; CSNK2A1 (BioGRID) [PMID 35271311]; CTBP1 (IntAct) [PMID 31041561]; CTCF (BioGRID) [PMID 30459231, 35271311]; CTNNB1 (BioGRID) [PMID 27684187]; CUL1 (IntAct/BioGRID) [PMID 21145461]; CUL2 (IntAct/BioGRID) [PMID 21145461]; CUL3 (IntAct/BioGRID) [PMID 21145461, 35563538]; CUL4A (IntAct/BioGRID) [PMID 21145461]; CUL4B (IntAct/BioGRID) [PMID 21145461]; CUL5 (IntAct/BioGRID) [PMID 21145461]; CUL7 (BioGRID) [PMID 24711643]; CYBA (BioGRID) [PMID 33961781]; CYLD (BioGRID) [PMID 27591049]; DCUN1D1 (IntAct/BioGRID) [PMID 21145461]; DDRGK1 (BioGRID) [PMID 32807901]; DDX10 (BioGRID) [PMID 33961781]; DDX18 (BioGRID) [PMID 26186194, 33961781]; DDX21 (BioGRID) [PMID 33961781]; DDX24 (BioGRID) [PMID 33961781, 35864588].
RPS2 interacts with DDX27 (BioGRID) [PMID 33961781]; DDX39B (BioGRID) [PMID 27684187, 35271311]; DDX3X (BioGRID) [PMID 22863883, 35831314]; DDX56 (BioGRID) [PMID 33961781]; DDX6 (IntAct/BioGRID) [PMID 26184334, 35271311]; DHX30 (BioGRID) [PMID 33961781]; DHX36 (BioGRID) [PMID 33961781]; DHX37 (BioGRID) [PMID 33961781]; DHX57 (IntAct/BioGRID) [PMID 26186194, 28514442, 33961781]; DICER1 (IntAct/BioGRID) [PMID 21858095, 26186194, 33961781]; DIMT1 (BioGRID) [PMID 27684187]; DKC1 (BioGRID) [PMID 33961781]; DNAJC2 (BioGRID) [PMID 35271311]; DNM2 (IntAct/BioGRID) [PMID 21900206]; DOT1L (BioGRID) [PMID 35850772]; DRG1 (BioGRID) [PMID 35271311]; DUSP11 (BioGRID) [PMID 26186194]; DUX4 (IntAct/BioGRID) [PMID 26816005]; DUX4L9 (BioGRID) [PMID 26816005]; DYNLL1 (BioGRID) [PMID 22863883]; DYRK2 (IntAct/BioGRID) [PMID 19287380, 32707033]; ECT2 (BioGRID) [PMID 31586073]; EEF1A1 (BioGRID) [PMID 22939629, 26344197]; EEF1B2 (BioGRID) [PMID 22939629]; EEF2 (BioGRID) [PMID 22939629].
RPS2 interacts with EFTUD2 (BioGRID) [PMID 28515276]; EIF2AK2 (BioGRID) [PMID 12882984]; EIF2D (BioGRID) [PMID 35831314]; EIF2S3 (BioGRID) [PMID 35271311]; EIF3B (BioGRID) [PMID 35271311]; EIF3CL (BioGRID) [PMID 22863883]; EIF3E (IntAct/BioGRID) [PMID 22863883, 26496610]; EIF3G (BioGRID) [PMID 35271311]; EIF4A3 (BioGRID) [PMID 23084401]; EIF4G1 (BioGRID) [PMID 24248602]; EIF5 (BioGRID) [PMID 35271311]; EMC4 (BioGRID) [PMID 27342126]; EMC9 (BioGRID) [PMID 35271311]; ENY2 (BioGRID) [PMID 35271311]; EPHA1 (IntAct/BioGRID) [PMID 35384245]; ERBB2 (IntAct) [PMID 24189400]; ESR1 (IntAct/BioGRID) [PMID 21182205]; ESRRB (BioGRID) [PMID 24189400]; EZH2 (BioGRID) [PMID 36517590]; FAM111A (BioGRID) [PMID 33961781]; FAM111B (BioGRID) [PMID 33961781]; FAM120A (BioGRID) [PMID 29395067]; FANCD2 (BioGRID) [PMID 31180492]; FARS2 (BioGRID) [PMID 33961781]; FAU (IntAct/BioGRID) [PMID 22939629, 25901680, 29143818].
RPS2 interacts with FBL (BioGRID) [PMID 22939629]; FBP1 (BioGRID) [PMID 32041737]; FBXO7 (BioGRID) [PMID 27503909]; FBXW7 (BioGRID) [PMID 33658012]; FCF1 (IntAct/BioGRID) [PMID 26186194, 28514442]; FGD5 (BioGRID) [PMID 33762435]; FGF1 (HPRD) [PMID 16263090]; FGF13 (BioGRID) [PMID 33961781]; FGF3 (BioGRID/HPRD) [PMID 16263090]; FGFBP1 (BioGRID) [PMID 33961781]; FN1 (BioGRID) [PMID 19738201]; FOLR1 (BioGRID) [PMID 34185411]; FUS (IntAct) [PMID 27460707]; FXR2 (BioGRID) [PMID 34133714]; G3BP1 (BioGRID) [PMID 35271311]; G3BP2 (BioGRID) [PMID 35271311]; GABARAP (IntAct) [PMID 20562859]; GABARAPL1 (IntAct) [PMID 20562859]; GABARAPL2 (IntAct/BioGRID) [PMID 20562859, 21900206]; GADD45A (IntAct/BioGRID) [PMID 21900206]; GAN (BioGRID) [PMID 26460568]; GLI4 (BioGRID) [PMID 33961781]; GLYR1 (BioGRID) [PMID 33961781]; GNL2 (BioGRID) [PMID 33961781]; GPC1 (BioGRID) [PMID 27576135].
RPS2 interacts with GPRASP2 (BioGRID) [PMID 26186194]; GRB7 (IntAct/BioGRID) [PMID 21900206]; GRIPAP1 (BioGRID) [PMID 35831314]; GRWD1 (BioGRID) [PMID 29991511]; GSK3A (BioGRID) [PMID 36779422]; GSK3B (IntAct/BioGRID) [PMID 21900206, 36779422]; GSPT1 (BioGRID) [PMID 35271311]; GTF3C1 (BioGRID) [PMID 26186194, 33961781]; GTF3C2 (IntAct/BioGRID) [PMID 26186194, 28514442, 33961781]; GTPBP4 (BioGRID) [PMID 33961781]; H1-1 (IntAct/BioGRID) [PMID 28514442, 33961781]; H1-2 (BioGRID) [PMID 33961781]; H1-3 (BioGRID) [PMID 33961781]; H1-4 (IntAct/BioGRID) [PMID 28514442, 33961781]; H1-5 (BioGRID) [PMID 33961781]; H1-6 (BioGRID) [PMID 33961781]; H1-7 (BioGRID) [PMID 33961781]; H2AB2 (BioGRID) [PMID 33961781]; H2AB3 (BioGRID) [PMID 33961781]; H2AC11 (BioGRID) [PMID 26186194, 33961781]; H2AC13 (BioGRID) [PMID 26186194, 33961781]; H2AC15 (BioGRID) [PMID 26186194, 33961781]; H2AC16 (BioGRID) [PMID 26186194, 33961781]; H2AC17 (BioGRID) [PMID 26186194, 33961781]; H2AC20 (BioGRID) [PMID 33961781].
RPS2 interacts with H2AC21 (BioGRID) [PMID 33961781]; H2AX (IntAct/BioGRID) [PMID 26186194, 28514442, 33961781]; H2BC26 (BioGRID) [PMID 33961781]; H4C1 (BioGRID) [PMID 30804502]; H4C11 (BioGRID) [PMID 30804502]; H4C12 (BioGRID) [PMID 30804502]; H4C13 (BioGRID) [PMID 30804502]; H4C14 (BioGRID) [PMID 30804502]; H4C15 (BioGRID) [PMID 30804502]; H4C16 (BioGRID) [PMID 30804502]; H4C2 (BioGRID) [PMID 30804502]; H4C3 (BioGRID) [PMID 30804502]; H4C4 (BioGRID) [PMID 30804502]; H4C5 (BioGRID) [PMID 30804502]; H4C6 (BioGRID) [PMID 30804502]; H4C8 (BioGRID) [PMID 30804502]; H4C9 (BioGRID) [PMID 30804502]; HDAC6 (BioGRID) [PMID 35676659]; HERC5 (IntAct/BioGRID) [PMID 26186194, 28514442, 33961781]; HEXIM1 (BioGRID) [PMID 29845934]; HJURP (BioGRID) [PMID 33961781]; HMGB1 (IntAct/BioGRID) [PMID 29721183]; HMGB2 (BioGRID) [PMID 35271311]; HNRNPM (BioGRID) [PMID 22939629]; HNRNPR (BioGRID) [PMID 26186194].
RPS2 interacts with HNRNPU (IntAct/BioGRID) [PMID 22939629, 26496610]; HSF1 (BioGRID) [PMID 36339263]; HSP90AB1 (BioGRID) [PMID 22939629]; HSPA5 (BioGRID) [PMID 36042349]; HSPA8 (BioGRID) [PMID 32687490]; ICAM1 (BioGRID) [PMID 23463506]; IFI16 (BioGRID) [PMID 31665637]; IGF2BP1 (BioGRID) [PMID 29395067, 35271311]; IGF2BP3 (BioGRID) [PMID 33961781, 35031058]; IGSF8 (BioGRID) [PMID 23463506]; IKZF1 (BioGRID) [PMID 35583604]; IKZF3 (BioGRID) [PMID 35583604]; ILF2 (BioGRID) [PMID 22939629]; ILF3 (BioGRID) [PMID 22751105, 22939629, 35271311]; IMP3 (BioGRID) [PMID 33961781]; INO80B (BioGRID) [PMID 28561026]; INS (BioGRID) [PMID 32457219]; ITFG1 (BioGRID) [PMID 25437307]; ITGA4 (BioGRID) [PMID 22623428]; JUN (IntAct) [PMID 25609649]; JUP (BioGRID) [PMID 27684187]; KIF14 (BioGRID) [PMID 31586073]; KIF20A (BioGRID) [PMID 31586073]; KIF23 (BioGRID) [PMID 31586073]; KNOP1 (IntAct/BioGRID) [PMID 26186194, 28514442, 33961781].
RPS2 interacts with KRI1 (BioGRID) [PMID 26186194, 33961781]; KRR1 (IntAct/BioGRID) [PMID 26186194, 28514442, 33961781]; KRT17 (BioGRID) [PMID 29859926]; L1TD1 (IntAct) [PMID 25702638]; LARP1 (BioGRID) [PMID 33961781]; LARP1B (BioGRID) [PMID 26186194, 33961781]; LARP4 (BioGRID) [PMID 35831314]; LARP7 (BioGRID) [PMID 26186194, 26725010, 29845934, 33961781]; LGALS9 (BioGRID) [PMID 31995728]; LIN28A (IntAct/BioGRID) [PMID 33961781, 34816099]; LLPH (BioGRID) [PMID 26186194, 33961781]; LMNA (BioGRID) [PMID 25948554]; LRRC59 (BioGRID) [PMID 32788342]; LRRK2 (IntAct) [PMID 24725412, 31046837]; LTV1 (IntAct/BioGRID) [PMID 26186194, 28514442, 33961781]; MAGEB2 (BioGRID) [PMID 33961781]; MAGOH (BioGRID) [PMID 23084401]; MAP1B (BioGRID) [PMID 35777956]; MAP1LC3A (IntAct) [PMID 20562859]; MAP4 (BioGRID) [PMID 35831314]; MAPT (IntAct) [PMID 26269332, 35063084]; MATR3 (BioGRID) [PMID 29511296]; MCTS1 (BioGRID) [PMID 35831314]; MDM2 (BioGRID) [PMID 31928715, 32370049]; MEPCE (BioGRID) [PMID 17643375, 29845934].
RPS2 interacts with METAP2 (BioGRID) [PMID 35271311]; METTL14 (IntAct/BioGRID) [PMID 29507755]; MEX3C (IntAct) [PMID 22863774]; MICALL2 (BioGRID) [PMID 36307841]; MKRN1 (BioGRID) [PMID 31640799]; MLH1 (IntAct) [PMID 20706999]; MOSPD2 (IntAct) [PMID 29858488]; MOV10 (BioGRID) [PMID 26186194]; MPHOSPH10 (IntAct/BioGRID) [PMID 26186194, 28514442, 33961781]; MPP3 (IntAct/BioGRID/HPRD) [PMID 16169070]; MRPL12 (BioGRID) [PMID 22939629]; MRPL15 (BioGRID) [PMID 26344197]; MRPL22 (BioGRID) [PMID 26344197]; MRPL23 (BioGRID) [PMID 22939629]; MRPL27 (BioGRID) [PMID 33961781]; MRPL4 (BioGRID) [PMID 26344197]; MRPL52 (IntAct/BioGRID) [PMID 26186194, 28514442, 33961781]; MRPS10 (BioGRID) [PMID 26344197]; MRPS11 (BioGRID) [PMID 26344197]; MRPS14 (BioGRID) [PMID 26344197]; MYBBP1A (BioGRID) [PMID 22939629]; MYC (BIND/IntAct/BioGRID) [PMID 12808131, 21150319, 29467282, 35013218, 36424410]; MYCN (BioGRID) [PMID 35013218]; NAA40 (BioGRID) [PMID 33916271]; NAP1L5 (IntAct/BioGRID) [PMID 26186194, 28514442, 33961781].
RPS2 interacts with NAT10 (IntAct/BioGRID) [PMID 26186194, 28514442, 30021884, 33961781]; NCAPD3 (IntAct) [PMID 29028794]; NCAPH (BioGRID) [PMID 35271311]; NCL (BioGRID) [PMID 22939629]; NDN (BioGRID) [PMID 32529326]; NDUFS4 (BioGRID) [PMID 22939629]; NEDD1 (BioGRID) [PMID 23443559]; NEDD8 (IntAct) [PMID 18274552]; NEIL1 (BioGRID) [PMID 33961781]; NEK4 (IntAct/BioGRID) [PMID 25798074]; NENF (BioGRID) [PMID 22939629]; NF2 (BioGRID) [PMID 26549023]; NFX1 (BioGRID) [PMID 31059266]; NGDN (IntAct/BioGRID) [PMID 26186194, 28514442, 33961781]; NIFK (BioGRID) [PMID 22939629, 33961781]; NKRF (BioGRID) [PMID 33961781]; NMRAL1 (BioGRID) [PMID 31796584]; NOB1 (IntAct/BioGRID) [PMID 26186194, 28514442, 33961781]; NOL10 (IntAct/BioGRID) [PMID 26186194, 28514442, 33961781]; NOL12 (BioGRID) [PMID 33961781]; NOL9 (BioGRID) [PMID 26186194]; NOM1 (IntAct/BioGRID) [PMID 21576267, 26186194, 33961781]; NOP2 (BioGRID) [PMID 22939629]; NOP53 (BioGRID) [PMID 33961781]; NOP56 (IntAct/BioGRID) [PMID 22939629, 26496610, 33961781].
RPS2 interacts with NOTCH2 (BioGRID) [PMID 33961781]; NPM1 (IntAct/BioGRID) [PMID 26496610, 35271311]; NR2C2 (BioGRID) [PMID 30463901]; NSA2 (BioGRID) [PMID 33961781]; NSD2 (BioGRID) [PMID 33961781]; NTRK1 (BioGRID) [PMID 25921289]; OASL (BioGRID) [PMID 33961781]; OBSL1 (BioGRID) [PMID 24711643]; OGT (BioGRID) [PMID 32994395]; PAGE4 (BioGRID) [PMID 32698014]; PAK1IP1 (BioGRID) [PMID 33961781]; PAK4 (IntAct) [PMID 29100370]; PALM2AKAP2 (BioGRID) [PMID 35831314]; PAN2 (BioGRID) [PMID 23398456]; PCBP1 (BioGRID) [PMID 27684187]; PDCD2 (IntAct/BioGRID) [PMID 26186194, 28514442, 33961781]; PDCD2L (IntAct/BioGRID) [PMID 26186194, 28514442, 33961781]; PDZD8 (BioGRID) [PMID 35271311]; PELP1 (IntAct/BioGRID) [PMID 26186194, 28514442]; PHB1 (BioGRID) [PMID 27025967]; PIAS1 (BioGRID) [PMID 34537242]; PIH1D1 (BioGRID) [PMID 28515276]; PLEKHA4 (BioGRID) [PMID 31091453]; POC5 (IntAct) [PMID 35709258]; POLR2C (BioGRID) [PMID 34079125].
RPS2 interacts with POT1 (BioGRID) [PMID 20811636]; PPAN (BioGRID) [PMID 26186194, 33961781]; PPP1CC (BioGRID) [PMID 30344098]; PPT1 (BioGRID) [PMID 26217791]; PRC1 (BioGRID) [PMID 31586073]; PRKAB2 (IntAct) [PMID 24625528]; PRKN (BioGRID) [PMID 24244333, 32929329, 35256949, 35509820]; PRKRA (BioGRID) [PMID 33961781]; PRMT1 (BioGRID) [PMID 34728620]; PRMT3 (IntAct/BioGRID) [PMID 18573314, 24981860, 25737013, 26186194, 28514442, 32296183 and 1 more]; PRP4K (BioGRID) [PMID 33961781]; PRPF8 (BioGRID) [PMID 28515276]; PRR3 (IntAct/BioGRID) [PMID 26186194, 28514442, 33961781]; PSMD9 (BioGRID) [PMID 34077860]; PSPC1 (BioGRID) [PMID 35271311]; PTCD1 (BioGRID) [PMID 33961781]; PTEN (BioGRID) [PMID 26561776]; PTRH2 (BioGRID) [PMID 22939629]; PURB (IntAct/BioGRID) [PMID 26186194, 28514442, 33961781]; PYHIN1 (BioGRID) [PMID 28077445]; PYM1 (BioGRID) [PMID 22863883]; RACK1 (IntAct/BioGRID) [PMID 22939629, 25901680, 29143818, 35271311]; RAD18 (IntAct/BioGRID) [PMID 26186194, 28514442]; RAD21 (BioGRID) [PMID 22145905]; RANBP9 (BioGRID) [PMID 34383978].
RPS2 interacts with RARA (BioGRID) [PMID 26496610, 35271311]; RB1CC1 (BioGRID) [PMID 34226595]; RBM17 (BioGRID) [PMID 33961781]; RBM19 (BioGRID) [PMID 33961781]; RBM34 (BioGRID) [PMID 33961781]; RBM39 (BioGRID) [PMID 16051665, 28302793, 35271311]; RBM42 (BioGRID) [PMID 33961781, 35271311]; RBM47 (BioGRID) [PMID 29395067]; RBM8A (BioGRID) [PMID 35271311]; RC3H1 (BioGRID) [PMID 26170170, 30209976]; RC3H2 (BioGRID) [PMID 30209976]; RCHY1 (BioGRID) [PMID 34091597]; RECQL4 (BioGRID) [PMID 29229926]; REPIN1 (BioGRID) [PMID 26186194]; REST (BioGRID) [PMID 27976729]; RHOT2 (BioGRID) [PMID 22939629]; RIN3 (IntAct/BioGRID) [PMID 32552912]; RIOK1 (IntAct/BioGRID) [PMID 21081503, 26186194, 28514442, 33961781]; RIOK3 (BioGRID) [PMID 33961781, 35271311]; RNF113A (BioGRID) [PMID 35819319]; RNF2 (BioGRID) [PMID 24457600]; RPF1 (BioGRID) [PMID 33961781]; RPL10 (IntAct/BioGRID) [PMID 22939629, 26344197, 26496610]; RPL10A (IntAct/BioGRID) [PMID 22939629, 25901680, 26344197, 29143818]; RPL10L (IntAct/BioGRID) [PMID 22939629, 25901680, 26344197, 29143818].
RPS2 interacts with RPL11 (IntAct/BioGRID) [PMID 22939629, 25901680, 26344197, 29143818, 35271311]; RPL12 (BioGRID) [PMID 22939629, 26344197]; RPL13 (IntAct/BioGRID) [PMID 22939629, 25901680, 26344197, 29143818, 35271311]; RPL13A (IntAct/BioGRID) [PMID 25901680, 26344197, 29143818]; RPL14 (IntAct/BioGRID) [PMID 22939629, 25901680, 26344197, 29143818]; RPL15 (IntAct/BioGRID) [PMID 22939629, 25901680, 26344197, 29143818]; RPL17 (IntAct/BioGRID) [PMID 22939629, 25901680, 26344197, 29143818, 33961781]; RPL18 (IntAct/BioGRID) [PMID 22939629, 25901680, 26344197, 29143818]; RPL18A (IntAct/BioGRID) [PMID 22939629, 25901680, 26344197, 29143818]; RPL19 (IntAct/BioGRID) [PMID 22939629, 25901680, 26344197, 29143818, 33961781, 35271311]; RPL21 (IntAct/BioGRID) [PMID 22939629, 25901680, 26344197, 29143818]; RPL22 (IntAct/BioGRID) [PMID 22939629, 25901680, 26344197, 29143818]; RPL23 (IntAct/BioGRID) [PMID 22939629, 25901680, 26344197, 29143818]; RPL23A (IntAct/BioGRID) [PMID 22939629, 25901680, 26344197, 28514442, 29143818, 33961781]; RPL24 (IntAct/BioGRID) [PMID 22939629, 25901680, 26344197, 29143818]; RPL26 (IntAct/BioGRID) [PMID 25901680, 29143818, 30626644, 33961781]; RPL26L1 (IntAct/BioGRID) [PMID 26186194, 28514442, 33961781]; RPL27 (IntAct/BioGRID) [PMID 22939629, 25901680, 26344197, 29143818]; RPL27A (IntAct/BioGRID) [PMID 22939629, 25901680, 26344197, 29143818]; RPL28 (IntAct/BioGRID) [PMID 22863883, 25901680, 29143818]; RPL29 (IntAct/BioGRID) [PMID 22939629, 25901680, 29143818]; RPL3 (IntAct/BioGRID) [PMID 22939629, 25901680, 26344197, 29143818]; RPL30 (IntAct/BioGRID) [PMID 22939629, 25901680, 26344197, 29143818]; RPL31 (IntAct/BioGRID) [PMID 22939629, 25901680, 26344197, 29143818, 33961781]; RPL32 (IntAct/BioGRID) [PMID 22939629, 25901680, 26344197, 29143818].